Organism: Homo sapiens
Source: miEAA, miRWalk GO mature

microRNAs (23):
hsa-miR-10a-5p, hsa-miR-10b-5p, hsa-miR-1229-3p, hsa-miR-124-3p, hsa-miR-125a-5p, hsa-miR-125b-5p, hsa-miR-146b-5p, hsa-miR-148b-3p, hsa-miR-17-5p, hsa-miR-1914-3p, hsa-miR-21-5p, hsa-miR-2116-3p, hsa-miR-30a-5p, hsa-miR-320a-3p, hsa-miR-326, hsa-miR-331-3p, hsa-miR-335-5p, hsa-miR-34a-5p, hsa-miR-449c-5p, hsa-miR-632, hsa-miR-744-3p, hsa-miR-92a-3p, hsa-miR-99b-5p

microRNA set: GO0009395 phospholipid catabolic process
